Gene set: large ribosomal subunit
Species: Homo sapiens
Database: Harmonizome dataset GO Cellular Component Annotations 2015
Description: The larger of the two subunits of a ribosome. Two sites on the ribosomal large subunit are involved in translation, namely the aminoacyl site (A site) and peptidyl site (P site). (Gene Ontology, GO_0015934)
Link: http://amigo.geneontology.org/amigo/term/GO:0015934
Set type: cellular component

Genes (77):
FXR2, MPV17L2, MRPL1, MRPL10, MRPL12, MRPL13, MRPL15, MRPL16, MRPL17, MRPL22, MRPL23, MRPL27, MRPL3, MRPL32, MRPL33, MRPL36, MRPL41, MRPL47, MRPL49, MRPL51, MRPL52, MRPL55, MRPL58, MRPS24, MTERF4,
NSUN4, RBM3, RPL10, RPL10A, RPL10L, RPL11, RPL12, RPL13, RPL13A, RPL14, RPL15, RPL18, RPL18A, RPL19, RPL21, RPL22, RPL23, RPL23A, RPL24, RPL26, RPL26L1, RPL27, RPL27A, RPL28, RPL29,
RPL3, RPL30, RPL31, RPL32, RPL34, RPL35, RPL35A, RPL36, RPL36A, RPL36AL, RPL37, RPL37A, RPL38, RPL39, RPL39L, RPL3L, RPL4, RPL41, RPL5, RPL6, RPL7, RPL7A, RPL8, RPL9, RPLP0,
RPLP1, RPLP2
